PDHK4
Homo sapiens, Harmonizome dataset Kinase Library Serine Threonine Kinome Atlas

pyruvate dehydrogenase kinase, isozyme 4. This gene is a member of the PDK/BCKDK protein kinase family and encodes a mitochondrial protein with a histidine kinase domain. This protein is located in the matrix of the mitrochondria and inhibits the pyruvate dehydrogenase complex by phosphorylating one of its subunits, thereby contributing to the regulation of glucose metabolism. Expression of this gene is regulated by glucocorticoids, retinoic acid and insulin. [provided by RefSeq, Jul 2008] (NCBI Entrez Gene Database, 5166)

Set type: kinase
Association: substrate-kinase associations from high-thorughput phosphoproteomics data
Measurement: protein phosphorylation by PSPA

Genes (100):
KIF2A CABLES2 RAMAC PCDHB5 SEC23A CD163L1 ATP11C IMPDH2 ARID3A RBBP6 ZNF326 MCM5 MCM7 RALGAPA1 YY1 YY2 NEB TJP2 IRS4 RBMX CCDC85A EML4 CEP152 ARHGAP30 MECP2
TANC1 PHLDB2 EXPH5 HIVEP2 STRN4 TBC1D1 TRMT9B STX10 AHNAK2 OTUD4 ZC3HAV1 ALKBH5 GLI1 HNRNPA2B1 MICAL2 ESPL1 AZI2 GNAI2 EIF4A1 GIGYF2 LTBP1 ARHGAP9 RPL13 NSF EFNB3
CAMKK2 PROSER2 RFC1 TMEM209 DVL3 RPL3 PRKDC C11orf96 DSN1 HDAC4 RBMXL1 PHF2 AEBP2 ILDR2 JPT1 OBSCN RAPGEF5 ZFP42 AKR7A2 SCRIB USP19 PLPBP LRRC1 MAP7 GAB2
LMNA SVIL CDC26 BPTF CDC23 IQSEC2 OPHN1 PSD4 TRAF4 TP53 ANK2 LAT2 NONO CARD11 CLK2 HSPB1 ZKSCAN1 TAF7 ARFGEF3 PRPF4 RABL3 TRIM29 PEAK1 IMPDH1 WIZ
